# mRNA (cytidine-5-)-methyltransferase activity

Organism: Xenopus laevis
Source: Gene Ontology annotations
Aspect: molecular function
Evidence codes: IEA electronic annotation; ISS sequence or structural similarity

Catalysis of the reaction: a cytidine in mRNA + S-adenosyl-L-methionine = a 5-methylcytidine in mRNA + H+ + S-adenosyl-L-homocysteine.

Genes annotated directly (2):
- nsun2.S (NOP2/Sun RNA methyltransferase 2 S homeolog): enables, ISS; IEA
- nsun4.S (NOP2/Sun RNA methyltransferase 4 S homeolog): enables, ISS; IEA

Identifier: GO:0062152
Synonyms: mRNA (cytosine-5-)-methyltransferase activity
Parent terms: is a mRNA methyltransferase activity
